microRNA set: NMI
Species: Homo sapiens
Database: miEAA, NPInter mature

microRNAs (23):
- hsa-miR-101-3p
- hsa-miR-1206
- hsa-miR-125b-1-3p
- hsa-miR-1322
- hsa-miR-139-3p
- hsa-miR-144-3p
- hsa-miR-218-2-3p
- hsa-miR-3143
- hsa-miR-3182
- hsa-miR-320a-3p
- hsa-miR-320b
- hsa-miR-320c
- hsa-miR-320d
- hsa-miR-335-3p
- hsa-miR-433-3p
- hsa-miR-494-3p
- hsa-miR-505-3p
- hsa-miR-548m
- hsa-miR-582-3p
- hsa-miR-592
- hsa-miR-600
- hsa-miR-625-3p
- hsa-miR-9-3p
